Curated Gene Ontology annotations of one organism
Evidence codes: ISS sequence or structural similarity

negative stranded viral RNA replication (biological process, GO:0039689)
- L (RNA-directed RNA polymerase L): involved in, ISS

negative stranded viral RNA transcription (biological process, GO:0039697)
- L: involved in, ISS

extracellular region (cellular component, GO:0005576)
- GP (Envelope glycoprotein): located in, ISS

host cell cytoplasm (cellular component, GO:0030430)
- NP (Nucleoprotein): located in, ISS
- VP30 (Transcriptional activator VP30): located in, ISS

host cell endomembrane system (cellular component, GO:0033645)
- VP40 (Matrix protein VP40): located in, ISS

host cell late endosome membrane (cellular component, GO:0044185)
- VP40: located in, ISS

host cell plasma membrane (cellular component, GO:0020002)
- GP: located in, ISS
- VP40: located in, ISS

virion membrane (cellular component, GO:0055036)
- GP: located in, ISS
- VP40: located in, ISS

GTPase activity (molecular function, GO:0003924)
- L: enables, ISS

Organism: Reston ebolavirus - Reston
